Organism: Homo sapiens
Source: Rat Genome Database disease ontology annotations
Evidence codes: EXP inferred from experiment; IAGP association of genotype and phenotype

Genes annotated directly (1):
- FIG4 (FIG4 phosphoinositide 5-phosphatase): EXP from CTD; IAGP from ClinVar; IAGP from OMIM; 5 more

Disease: bilateral parasagittal parieto-occipital polymicrogyria
A polymicrogyria that is characterized by bilateral malformation of cortical development, centered around the parasagittal and mesial aspects of the parietooccipital cortex and that has material basis in homozygous mutation in the FIG4 gene on chromosome 6q21.
Identifier: DOID:0080923
Synonyms: BTOP; Polymicrogyria, Bilateral Occipital; POLYMICROGYRIA, BILATERAL TEMPOROOCCIPITAL
Parent terms: is a autosomal recessive disease; is a polymicrogyria
